# immunodeficiency 32B

Organism: Mus musculus
Source: Alliance of Genome Resources disease annotations
Evidence codes: IEA electronic annotation

A monocyte, dendritic cell, and NK cell deficiency characterized by defects in monocyte, dendritic cell, and natural killer (NK) cell development or function resulting recurrent infections particularly viral nfections that has material basis in homozygous or compound heterozygous mutation in the IRF8 gene on chromosome 16q24.1.

Associated genes (1):
- Irf8 (interferon regulatory factor 8): implicated via orthology, IEA based on IRF8 (Hsa)

Identifier: DOID:0111985
Synonyms: IMD32B; IMMUNODEFICIENCY 32B, MONOCYTE AND DENDRITIC CELL DEFICIENCY, AUTOSOMAL RECESSIVE; IRF8 DEFICIENCY, AUTOSOMAL RECESSIVE; monocyte and dendritic cell deficiency, autosomal recessive
Parent terms: is a autosomal recessive disease; is a monocyte, dendritic cell, and NK cell deficiency; is a leukocyte disease
